# Stat3 Signaling Pathway

Organism: Mus musculus
Source: PathWhiz, Enrichment Map gene sets
Note: members projected from human orthologs

Genes (5):
- Jak1 (Janus kinase 1)
- Stat3 (signal transducer and activator of transcription 3)
- Mapk1 (mitogen-activated protein kinase 1)
- Mtor (mechanistic target of rapamycin kinase)
- Tyk2 (tyrosine kinase 2)

Identifier: PW068597
